Organism: Homo sapiens
Source: Probes & Drugs

Targets (6):
- KMT2A (lysine methyltransferase 2A): biochemical pActivity 5.0
- LMNA (lamin A/C): biochemical pActivity 4.45
- FTL (ferritin light chain): biochemical pActivity 4.9
- MAPT (microtubule associated protein tau): biochemical pActivity 4.95
- MEN1 (menin 1): biochemical pActivity 5.0
- HTT (huntingtin): biochemical pActivity 4.9

Compound: PD233104
